# GO0044224 juxtaparanode region of axon

Organism: Mus musculus
Source: miEAA, miRWalk GO mature

microRNAs (14):
mmu-miR-124-3p mmu-miR-15a-5p mmu-miR-301b-3p mmu-miR-340-5p mmu-miR-758-3p mmu-miR-26a-5p mmu-miR-362-5p mmu-miR-297a-5p mmu-miR-34b-5p mmu-miR-425-5p mmu-let-7b-5p mmu-miR-7b-5p mmu-miR-181a-5p mmu-miR-9-5p
